Organism: Homo sapiens
Source: Enrichr library Rummagene transcription factors
Set type: gene sets mined from supplementary tables of open-access papers
Resource: https://rummagene.com/

Genes (46):
A1BG, BBLN, CERCAM, CIZ1, COQ4, DEFB126, DNM1, DYNC2I2, EEIG1, GLE1, GOLGA2, LCN2, MZF1, NAIF1, ODF2, PIP5KL1, PKN3, PTGES2, RNF225, RPS5, SET, SETSIP, SLC25A25, SLC27A4, SLC27A5,
ST6GALNAC4, SWI5, TRIM28, TRUB2, UBE2M, URM1, ZBTB45, ZDHHC12, ZER1, ZNF267, ZNF274, ZNF324, ZNF324B, ZNF329, ZNF446, ZNF606, ZNF8, ZNF836, ZNF841, ZSCAN18, ZSCAN22

Gene set: PMC7825356-8844261.f3.docx-269-ZNF418 ZNF418
Study: PMC7825356
